# peptidylglycine monooxygenase activity

Organism: Bos taurus
Source: Gene Ontology annotations
Aspect: molecular function
Evidence codes: IBA biological aspect of ancestor; IDA direct assay; IEA electronic annotation; ISS sequence or structural similarity

Catalysis of the reaction: peptidyl-glycine + ascorbate + O2 = peptidyl(2-hydroxyglycine) + dehydroascorbate + H2O.

Genes annotated directly (1):
- PAM (peptidylglycine alpha-amidating monooxygenase): enables, IDA PMID:2059626; IEA; IBA; ISS

Identifier: GO:0004504
Synonyms: peptidylglycine 2-hydroxylase activity
Parent terms: is a oxidoreductase activity, acting on paired donors, with incorporation or reduction of molecular oxygen, reduced ascorbate as one donor, and incorporation of one atom of oxygen
